# Congenital human immunodeficiency virus

Organism: Homo sapiens
Source: Enrichr library Rare Diseases GeneRIF ARCHS4 Predictions
Set type: genes associated with a disease
Resource: https://www.ncbi.nlm.nih.gov/gene/about-generif

Genes (200):
VAV1, TAP1, CD68, HLA-A, CSF2RB, RAC2, LCP1, LILRB3, GBP2, RASGRP2, PTPRC, CSK, ARHGAP9, TNFAIP8, STAT6, IL2RG, CYBA, ARHGAP45, CFP, TNFRSF1B, SH3BP1, MOB3C, RUNX3, TYK2, NCF1,
IL10RA, MOB3A, SUN2, LILRA6, OSCAR, MYO1G, NCKAP1L, LYN, UNC93B1, TFEB, FMNL1, HCK, PLEKHO2, EHBP1L1, PIK3R5, DEF6, EHD1, NCF4, TMC8, IL16, NFKB2, FCGRT, ADGRE2, LRRC25, ARHGAP4,
AKNA, STK10, DOCK8, ARHGEF1, CASP1, DOK2, IL6R, WAS, AOAH, LSP1, STAT5B, NCF1C, ARAP1, CYTH4, BTN3A3, EVI2B, THEMIS2, HCLS1, ADCY7, RIN3, SELPLG, HLA-C, IKZF1, CYBB, WIPF1,
GNAI2, NBEAL2, FGR, SMAP2, STK40, CCDC88B, SLC43A2, LPXN, CD53, HLA-DRB1, CTSS, CD4, HLA-E, GRK2, PPM1M, NCF2, NCF1B, FYB1, PIK3AP1, CYTH1, MGAT1, B2M, GMIP, IRF1, FCER1G,
ITGAX, MX2, TGFB1, CCR1, NLRC5, PLEKHO1, TYMP, TMEM140, PLCB2, LGALS9, LITAF, EMILIN2, SIPA1, NRROS, TRIM22, PTK2B, COTL1, CDC42SE1, PIK3CD, VSIR, GPSM3, CD48, MYO9B, SPI1, TYROBP,
MPEG1, APBB1IP, IRF5, NADK, VASP, TBXAS1, CASP4, TRAF1, STAT5A, MYD88, LAPTM5, ARPC1B, APOBR, CORO1A, TNIP1, RHOG, DENND1C, SLC15A3, LILRA1, DPEP2, TRAF3IP3, TMC6, PSD4, STX11, PTAFR,
SASH3, SQOR, PSTPIP1, LILRB1, EFHD2, ADAM8, PPP1R18, ARRB2, C5AR1, JAK3, PARP10, TNFRSF14, TLR8, PILRA, PTPN6, IL17RA, BCL3, LCP2, MYO1F, RELB, NINJ1, SBNO2, ITGAL, PARVG, JAML,
ADA2, RPS6KA1, TAGAP, FERMT3, ARHGAP30, MAN2B1, LILRB2, RASSF5, PRKCD, ADGRE5, NOD2, TCIRG1, NPL, ELF4, STXBP2, DOCK2, ARHGAP27, RAPGEF1, IFI30, ARHGAP25, CD3E, BTN3A1, RASAL3, SIGLEC9, HLA-B
